Relations of Homo sapiens NR2F6 in curated interaction databases, through Pathway Commons

NR2F6 interacts with ACSM5 (BioGRID) [PMID 33961781]; ANGPTL1 (HPRD) [PMID 10318855]; APLNR (IntAct/BioGRID) [PMID 28514442, 33961781]; AR (BIND) [PMID 16137620]; ATF2 (BIND) [PMID 15546613]; ATP5ME (IntAct) [PMID 20195357]; ATP6V1D (IntAct) [PMID 20195357]; BAZ2B (IntAct) [PMID 20195357]; BCL11A (BioGRID) [PMID 23975195]; BLVRA (BIND) [PMID 16137620]; C5AR2 (IntAct/BioGRID) [PMID 28514442, 33961781]; CADM4 (BioGRID) [PMID 33961781]; CAMK2A (IntAct) [PMID 20195357]; CARM1 (BIND) [PMID 16137620]; CBX1 (IntAct/BioGRID) [PMID 20195357]; CCL22 (IntAct) [PMID 33179750]; CCL24 (IntAct) [PMID 33179750]; CDC6 (BIND) [PMID 16109380]; CDH1 (BioGRID) [PMID 33961781]; CEP104 (IntAct) [PMID 20195357]; CLDN11 (BIND) [PMID 15924147]; COL15A1 (BIND) [PMID 15604093]; CREBBP (BIND) [PMID 15829968]; CTNNB1 (BIND) [PMID 15829968]; CXCL3 (IntAct) [PMID 33179750].
NR2F6 interacts with DCAF4 (BioGRID) [PMID 33961781]; E2F4 (BIND) [PMID 11799067, 15525513, 15782160]; EP300 (BIND) [PMID 16137620]; ESR1 (BioGRID/HPRD) [PMID 10713182]; ESR2 (BioGRID) [PMID 29509190]; ETFBKMT (BioGRID) [PMID 33961781]; FOS (IntAct/BioGRID) [PMID 25609649]; FOXN1 (IntAct/BioGRID) [PMID 25609649]; GNL3 (IntAct) [PMID 20195357]; GPM6A (BioGRID) [PMID 33961781]; HMGA1 (BIND) [PMID 15924147]; HSBP1L1 (IntAct) [PMID 20195357]; IFNA16 (IntAct) [PMID 33179750]; IFNA17 (IntAct) [PMID 33179750]; IFNA5 (IntAct) [PMID 33179750]; IFNA8 (IntAct) [PMID 33179750]; IL12B (IntAct) [PMID 33179750]; IL17A (IntAct) [PMID 33179750]; IL20 (IntAct) [PMID 33179750]; IL25 (IntAct) [PMID 33179750]; IL3 (IntAct) [PMID 33179750]; IL31 (IntAct) [PMID 33179750]; IL33 (IntAct) [PMID 33179750]; INPP5A (BioGRID) [PMID 33961781]; JUN (BIND/IntAct/BioGRID) [PMID 15546613, 25609649].
NR2F6 interacts with KAT5 (BIND) [PMID 15829968]; MBD3 (BIND) [PMID 14633992]; MCM5 (BIND) [PMID 16109380]; MECP2 (BIND) [PMID 14633992]; MED1 (BIND) [PMID 16137620]; MOV10 (BioGRID) [PMID 22658674]; MPPED1 (BIND/IntAct/BioGRID) [PMID 15604093, 26186194, 28514442, 33961781]; MPPED2 (BIND/IntAct/BioGRID) [PMID 15604093, 26186194, 28514442, 33961781]; MRPS2 (BioGRID) [PMID 33961781]; NAP1L1 (IntAct/BioGRID) [PMID 20195357]; NCOA1 (BIND/BioGRID/HPRD) [PMID 10713182, 16137620]; NCOA2 (BIND) [PMID 16137620]; NCOA3 (BIND) [PMID 16137620]; NDUFS7 (BioGRID) [PMID 33961781]; NIPSNAP3A (BioGRID) [PMID 33961781]; NR2F2 (BIND/IntAct/BioGRID/HPRD) [PMID 10318855, 15604093, 28514442, 33961781]; NR3C1 (BioGRID/HPRD) [PMID 10713182]; NSD1 (BioGRID) [PMID 23975195]; ORC1 (BIND) [PMID 16109380]; ORC2 (BIND) [PMID 15910003, 16109380]; ORC4 (BIND) [PMID 16109380]; PAF1 (IntAct) [PMID 20195357]; POLR2A (BIND) [PMID 15899964]; RARG (BioGRID) [PMID 10318855]; RASD1 (IntAct/BioGRID) [PMID 21247419].
NR2F6 interacts with RASL10B (BioGRID) [PMID 33961781]; RBL2 (BIND) [PMID 15525513]; RBMX (IntAct) [PMID 20195357]; RPL21 (IntAct) [PMID 20195357]; RUVBL1 (BIND) [PMID 15829968]; RXRA (BioGRID) [PMID 10318855]; RXRG (IntAct/BioGRID) [PMID 28514442, 33961781]; SERPINB13 (BIND) [PMID 15829968]; SLC25A10 (BioGRID) [PMID 33961781]; SNW1 (IntAct) [PMID 20467437]; SP1 (BIND) [PMID 15838506]; TAF1 (BIND) [PMID 15899964, 15988478]; TAFAZZIN (BioGRID) [PMID 33961781]; TBP (BIND) [PMID 16137620]; TFAP4 (BioGRID) [PMID 19505873]; THRB (BioGRID/HPRD) [PMID 10713182]; TMX4 (IntAct) [PMID 20195357]; TNFRSF10C (BioGRID) [PMID 33961781]; TOP3B (BioGRID) [PMID 35748872]; TP53 (BIND) [PMID 16009130]; TP73 (BIND) [PMID 15893728]; XCL1 (IntAct) [PMID 33179750]; XCL2 (IntAct) [PMID 33179750]; XRCC5 (BIND) [PMID 15910003]; YARS2 (BioGRID) [PMID 33961781].